# biliary atresia

Organism: Mus musculus
Source: Alliance of Genome Resources disease annotations
Evidence codes: IEA electronic annotation; TAS traceable author statement

A cholestasis characterized by blockage of the ducts that carry bile from the liver to the gallbladder.

Associated genes (17):
- Adipoq (adiponectin, C1Q and collagen domain containing): marker via orthology, IEA based on ADIPOQ (Hsa)
- Mir145a (microRNA 145a): marker via orthology, IEA based on MIR145 (Hsa)
- Sox17 (SRY (sex determining region Y)-box 17): implicated, TAS (Sox17<tm1Ysk>) PMID:23293295; TAS (Sox17<tm1Ysk>) PMID:28432216
- Dlk1 (delta like non-canonical Notch ligand 1): marker via orthology, IEA based on DLK1 (Hsa)
- Il18 (interleukin 18): implicated via orthology, IEA based on IL18 (Hsa) | marker via orthology, IEA based on IL18 (Hsa)
- Tgfb1 (transforming growth factor, beta 1): marker via orthology, IEA based on TGFB1 (Hsa)
- Spp1 (secreted phosphoprotein 1): implicated via orthology, IEA based on SPP1 (Hsa)
- Cd14 (CD14 antigen): marker via orthology, IEA based on CD14 (Hsa)
- Spint2 (serine protease inhibitor, Kunitz type 2): marker via orthology, IEA based on SPINT2 (Hsa)
- Pten (phosphatase and tensin homolog): marker via orthology, IEA based on PTEN (Hsa)
- Mir155 (microRNA 155): marker via orthology, IEA based on MIR155 (Hsa)
- Ggt1 (gamma-glutamyltransferase 1): marker via orthology, IEA based on GGT1 (Hsa)
- Add3 (adducin 3): implicated via orthology, IEA based on add3a (Dre)
- Icam1 (intercellular adhesion molecule 1): implicated via orthology, IEA based on ICAM1 (Hsa)
- Shh (sonic hedgehog signaling molecule): marker via orthology, IEA based on SHH (Hsa)
- Spint1 (serine protease inhibitor, Kunitz type 1): marker via orthology, IEA based on SPINT1 (Hsa)
- Gli2 (GLI-Kruppel family member GLI2): marker via orthology, IEA based on GLI2 (Hsa)

Identifier: DOID:13608
Synonyms: atresia of bile duct; congenital biliary atresia; extrahepatic biliary atresia; Familial Extrahepatic Biliary Atresia; idiopathic extrahepatic biliary atresia
Parent terms: is a cholestasis; is a bile duct disease; is a Digestive System Abnormalities
